Genital ulcers
Homo sapiens, DisGeNET, all sources

UMLS: C0151281
Class: Disease or Syndrome

Score 0.1 to 0.3 (2):
TNFAIP3, DCLRE1C

Score below 0.1, mostly text-mined (13):
- CD14 (CD14 molecule)
- CD40 (CD40 molecule)
- CCR5 (C-C motif chemokine receptor 5)
- HSPD1 (heat shock protein family D (Hsp60) member 1)
- LRP1 (LDL receptor related protein 1)
- MBL2 (mannose binding lectin 2)
- MTHFR (methylenetetrahydrofolate reductase)
- PMAIP1 (phorbol-12-myristate-13-acetate-induced protein 1)
- SULT2A1 (sulfotransferase family 2A member 1)
- VEGFB (vascular endothelial growth factor B)
- ZAP70 (zeta chain of T cell receptor associated protein kinase 70)
- MICA (MHC class I polypeptide-related sequence A)
- IFNL4 (interferon lambda 4 (gene/pseudogene))
